Cell type: Cytotoxic effector memory T cell, Nasal mucosa
Species: Homo sapiens
Database: CellMarker 2.0
Papers: Innate and adaptive nasal mucosal immune responses following experimental human pneumococcal colonization. The Journal of clinical investigation 2019 (PMID 31361601)
Tissue: Nasal mucosa
Condition: normal

Marker genes (1):
- CD8A (CD8 subunit alpha): reported as CD8; experiment (PMID 31361601)
